GOBP_RESPONSE_TO_BMP
Homo sapiens, MSigDB 2026.2.Hs, GO biological process

response to BMP

Exact source: GO:0071772

Members (163):
SCUBE2, FKBP8, BMPER, MICOS10-NBL1, CCN1, DLX5, ADAMTS12, USP9Y, BMP7, SMAD4, MIR140, SKI, ARK2C, KCP, RGMA, SMURF2, KDR, TNFAIP6, SMAD6, FBXL15, LEMD3, RBPJ, SMAD5, HIVEP1, LEFTY1,
PDCD4, LRP2, TWSG1, SMAD5-AS1, HEYL, SFRP4, AMHR2, PRMT1, SPART, MIR885, MTMR4, UBE2O, TMEM119, BMP2, GDF2, SKP1, DLX3, SCUBE3, DDX5, SMAD1, SMURF1, ILK, ACVRL1, VSTM2A, ADAMTS7,
UBE2D1, ATF2, CER1, GDF5, NGLY1, GDF3, USP9X, GREM1, TMEM53, GATA4, PCSK6, CRIM1, CRB2, MIR214, BMP10, CUL1, RBPMS2, VWC2L, GDF7, SMAD9, RGMB, SMAD2, ACVR2A, BMPR2, MIR26A1,
TRIM33, BMP5, MIR100, SPINT1, TMEM100, USP15, MIR125B1, MIR20A, HES5, SOX11, PPP1R8, GDF1, CDH5, SCX, BMP4, VWC2, SCUBE1, CHRD, SOST, ELAPOR2, FST, SOSTDC1, DAND5, SKOR1, SORL1,
MIR93, MIR106A, CHRDL2, MIR302C, MIR98, BMPR1B, NUMA1, CAV1, SKIL, RUNX2, BMPR1A, DLX1, TBX20, MIR210, FSTL3, GREM2, MIR21, BMP8A, BMP6, LEFTY2, GPR155, ENG, ZNF423, ITGA3, MAPK3,
PHOX2B, BMP8B, HFE, TFAP2B, MEGF8, CHRDL1, SACK1G, MIR30B, HJV, POU5F1, SLC39A5, ACVR1, XIAP, RBX1, MIR199A1, SOX9, MIR199B, GDF6, MIR195, ACVR2B, HIPK2, SFRP1, SKOR2, NOG, HTRA3,
NOTCH1, WNT1, BAMBI, NBL1, ERFE, SMAD7, FBN1, UBE2D3, NFIA, TGFBR3, PPARG, FOXD1, SULF1
